Cell type: stem cell, small intestine
Species: Homo sapiens
Database: Human Reference Atlas ASCT+B tables
Located in: Epithelium
Organ: small intestine
References: DOI: 10.1016/j.celrep.2021.108819

Gene markers (4):
- RNF43 (ring finger protein 43)
- ASCL2 (achaete-scute family bHLH transcription factor 2)
- LGR5 (leucine rich repeat containing G protein-coupled receptor 5)
- OLFM4 (olfactomedin 4)
